GO term: somatic recombination of immunoglobulin genes involved in immune response
Species: Gallus gallus
Database: Gene Ontology annotations
Description: The process in which immunoglobulin genes are formed through recombination of the germline genetic elements, also known as immunoglobulin gene segments, within a single locus following the induction of and contributing to an immune response.
Identifier: GO:0002204
Parent terms: is a somatic diversification of immunoglobulins involved in immune response; is a somatic recombination of immunoglobulin gene segments
Child terms with annotated genes: isotype switching (5)
Aspect: biological process
Evidence codes: IBA biological aspect of ancestor

Genes annotated directly (1):
- MSH2 (mutS homolog 2): involved in, IBA

Further genes annotated to more specific terms (5):
- KIAA1841 (KIAA1841)
- NFKBIZ (NFKB inhibitor zeta)
- NBN (nibrin)
- HSPD1 (heat shock protein family D (Hsp60) member 1)
- RNF8 (ring finger protein 8)
